# s-adenosylmethionine metabolic process

Organism: Homo sapiens
Source: Harmonizome dataset GO Biological Process Annotations
Set type: biological process
Association: gene-biological process associations from curated gene annotations
Measurement: association by literature curation

The chemical reactions and pathways involving S-adenosylmethionine, S-(5'-adenosyl)-L-methionine, an important intermediate in one-carbon metabolism. (Gene Ontology, GO_0046500)

Genes (13):
- AHCY (adenosylhomocysteinase)
- AHCYL1 (adenosylhomocysteinase like 1)
- AHCYL2 (adenosylhomocysteinase like 2)
- APIP (APAF1 interacting protein)
- BHMT (betaine--homocysteine S-methyltransferase)
- BHMT2 (betaine--homocysteine S-methyltransferase 2)
- GNMT (glycine N-methyltransferase)
- MAT1A (methionine adenosyltransferase 1A)
- MAT2A (methionine adenosyltransferase 2A)
- MAT2B (methionine adenosyltransferase 2 non-catalytic beta subunit)
- MRI1 (methylthioribose-1-phosphate isomerase 1)
- MTHFR (methylenetetrahydrofolate reductase)
- OCLN (occludin)

Link: http://amigo.geneontology.org/amigo/term/GO:0046500
